GO term: synaptic vesicle recycling
Species: Gallus gallus
Database: Gene Ontology annotations
Description: The trafficking of synaptic vesicles from the pre-synaptic membrane so the vesicle can dock and prime for another round of exocytosis and neurotransmitter release. Recycling occurs after synaptic vesicle exocytosis, and is necessary to replenish presynaptic vesicle pools, sustain transmitter release and preserve the structural integrity of the presynaptic membrane. Recycling can occur following transient fusion with the presynaptic membrane (kiss and run), or via endocytosis of presynaptic membrane.
Identifier: GO:0036465
Parent terms: is a transport; is a establishment of localization in cell; part of synaptic vesicle cycle
Child terms with annotated genes: synaptic vesicle recycling via endosome (5); synaptic vesicle endocytosis (30)
Aspect: biological process
Evidence codes: IBA biological aspect of ancestor; IEA electronic annotation

Genes annotated directly (6):
- GIT1 (G protein-coupled receptor kinase interacting ArfGAP 1): involved in, IBA
- OTOF (otoferlin): involved in, IBA
- SH3GL1 (SH3 domain containing GRB2 like 1, endophilin A2): involved in, IEA
- A0A8V0ZMJ5: involved in, IBA
- DNAJC6 (DnaJ heat shock protein family (Hsp40) member C6): involved in, IEA
- SYNJ1 (synaptojanin 1): involved in, IEA

Further genes annotated to more specific terms (29):
- A0A8V0YRI6
- A0A8V0ZNI0
- AMPH (amphiphysin)
- AP2B1 (adaptor related protein complex 2 beta 1 subunit)
- AP2S1 (adaptor related protein complex 2 sigma 1 subunit)
- AP3B2 (adaptor related protein complex 3 beta 2 subunit)
- AP3D1 (adaptor related protein complex 3 delta 1 subunit)
- AP3M2 (adaptor related protein complex 3 mu 2 subunit)
- BLOC1S6 (biogenesis of lysosomal organelles complex 1 subunit 6)
- BLTP1 (bridge-like lipid transfer protein family member 1bridge-like lipid transfer protein family member 1)
- CANX (calnexin)
- CAPN2 (calpain 2)
- CTBP1 (C-terminal binding protein 1)
- DNM1 (dynamin 1)
- DNM3 (dynamin 3)
- EPS15L1 (epidermal growth factor receptor pathway substrate 15 like 1)
- ITSN1 (intersectin 1)
- ITSN2 (intersectin 2)
- MX1 (MX dynamin like GTPase 1)
- OPHN1 (oligophrenin 1)
- PACSIN1 (protein kinase C and casein kinase substrate in neurons 1)
- SCRIB (scribble planar cell polarity protein)
- SH3GL2 (SH3 domain containing GRB2 like 2, endophilin A1)
- SNCB (synuclein beta)
- SNCG (synuclein gamma)
- STON1 (stonin 1)
- STON2 (stonin 2)
- STX1A (syntaxin 1A)
- SYNJ2 (synaptojanin 2)
